# pelvic urothelial lining

Organism: Mus musculus
Source: Alliance of Genome Resources curated wild-type expression
Aspect: anatomical structure

Genes expressed here (112):
- Gstm2 (glutathione S-transferase, mu 2): (TS26, RNA in situ); (TS28, RNA in situ)
- Tmod3 (tropomodulin 3): (TS26, RNA in situ)
- Anxa11 (annexin A11): (TS26, RNA in situ)
- Foxi1 (forkhead box I1): (TS28, RNA in situ)
- Mgst1 (microsomal glutathione S-transferase 1): (TS26, RNA in situ)
- Pla2g2f (phospholipase A2, group IIF): (TS28, RNA in situ); (TS26, RNA in situ)
- Slc16a7 (solute carrier family 16 (monocarboxylic acid transporters), member 7): (TS26, RNA in situ)
- Krt18 (keratin 18): (TS26, RNA in situ); (TS28, RNA in situ)
- Niban1 (niban apoptosis regulator 1): (TS23, RNA in situ)
- Slc25a44 (solute carrier family 25, member 44): (TS28, RNA in situ)
- Wnt4 (WNT family member 4): (TS23, RNA in situ); (TS23, RNA in situ) PMID:17452023
- Acaa1b (acetyl-Coenzyme A acyltransferase 1B): (TS23, RNA in situ)
- Cdh11 (cadherin 11): (TS23, RNA in situ)
- Egr1 (early growth response 1): (TS23, RNA in situ)
- Capg (capping actin protein, gelsolin like): (TS23, RNA in situ); (TS23, RNA in situ) PMID:21386911
- Upk1b (uroplakin 1B): (TS23, RNA in situ); (TS23, RNA in situ) PMID:21386911; 1 more
- Zbtb7a (zinc finger and BTB domain containing 7a): (TS27, RNA in situ)
- Actc1 (actin, alpha, cardiac muscle 1): (TS28, RNA in situ)
- Ap1m2 (adaptor protein complex AP-1, mu 2 subunit): (TS26, RNA in situ)
- Col18a1 (collagen, type XVIII, alpha 1): (TS23, RNA in situ)
- Cd24a (CD24a antigen): (TS23, RNA in situ)
- Stxbp2 (syntaxin binding protein 2): (TS25, immunohistochemistry) PMID:10469351
- Gsdmc2 (gasdermin C2): (TS23, RNA in situ); (TS28, RNA in situ)
- Plekha1 (pleckstrin homology domain containing A1): (TS26, RNA in situ)
- Krt23 (keratin 23): (TS26, RNA in situ)
- Tpi1 (triosephosphate isomerase 1): (TS26, RNA in situ)
- Dkk2 (dickkopf WNT signaling pathway inhibitor 2): (TS26, RNA in situ)
- Cldn8 (claudin 8): (TS26, RNA in situ); (TS28, RNA in situ); 1 more
- Lama5 (laminin, alpha 5): (TS26, RNA in situ)
- Elavl1 (ELAV like RNA binding protein 1): (TS23, RNA in situ)
- Ltbp1 (latent transforming growth factor beta binding protein 1): (TS23, RNA in situ)
- Calb1 (calbindin 1): (TS23, immunohistochemistry); (TS23, immunohistochemistry) PMID:18618131
- Tes (testin LIM domain protein): (TS23, RNA in situ)
- Wfdc2 (WAP four-disulfide core domain 2): (TS23, RNA in situ)
- Zfp87 (zinc finger protein 87): (TS26, RNA in situ); (TS28, RNA in situ)
- Krt7 (keratin 7): (TS28, RNA in situ); (TS26, RNA in situ)
- Cldn6 (claudin 6): (TS23, RNA in situ)
- Aldh9a1 (aldehyde dehydrogenase 9, subfamily A1): (TS26, RNA in situ)
- Rhbg (Rh family B glycoprotein): (TS28, RNA in situ)
- Sorl1 (sortilin-related receptor, LDLR class A repeats-containing): (TS26, RNA in situ)
- Scnn1b (sodium channel, nonvoltage-gated 1 beta): (TS23, RNA in situ) PMID:21386911; (TS23, RNA in situ)
- Uqcrh (ubiquinol-cytochrome c reductase hinge protein): (TS26, RNA in situ)
- Got2 (glutamatic-oxaloacetic transaminase 2, mitochondrial): (TS26, RNA in situ)
- Ldha (lactate dehydrogenase A): (TS26, RNA in situ)
- Depp1 (DEPP1 autophagy regulator): (TS28, RNA in situ)
- Slc25a5 (solute carrier family 25 (mitochondrial carrier, adenine nucleotide translocator), member 5): (TS26, RNA in situ)
- Lix1 (limb and CNS expressed 1): (TS23, RNA in situ)
- Ppm1l (protein phosphatase 1 (formerly 2C)-like): (TS26, RNA in situ)
- Zfp7 (zinc finger protein 7): (TS26, RNA in situ)
- Gata2 (GATA binding protein 2): (TS28, RNA in situ); (TS26, RNA in situ)
- Psap (prosaposin): (TS28, RNA in situ) PMID:7992842
- Igsf5 (immunoglobulin superfamily, member 5): (TS26, RNA in situ)
- Adamts5 (ADAM metallopeptidase with thrombospondin type 1 motif 5): (TS23, RNA in situ)
- Kcnk1 (potassium channel, subfamily K, member 1): (TS28, RNA in situ)
- Aqp6 (aquaporin 6): (TS28, RNA in situ)
- Upk3a (uroplakin 3A): (TS24, immunohistochemistry) PMID:31808745; (TS22, RNA in situ) PMID:25389758; 4 more
- Krt8 (keratin 8): (TS26, immunohistochemistry) PMID:29596840; (TS26, RNA in situ)
- AA986860 (expressed sequence AA986860): (TS26, RNA in situ)
- Stx2 (syntaxin 2): (TS25, RNA in situ) PMID:10469351
- Map3k7 (mitogen-activated protein kinase kinase kinase 7): (TS26, RNA in situ)
- Ttc36 (tetratricopeptide repeat domain 36): (TS23, RNA in situ)
- Sema3c (sema domain, immunoglobulin domain (Ig), short basic domain, secreted, (semaphorin) 3C): (TS26, RNA in situ)
- Khsrp (KH-type splicing regulatory protein): (TS23, RNA in situ)
- Eral1 (Era like 12S mitochondrial rRNA chaperone 1): (TS23, RNA in situ)
- Ywhaq (tyrosine 3-monooxygenase/tryptophan 5-monooxygenase activation protein theta): (TS23, RNA in situ)
- Rcc1 (regulator of chromosome condensation 1): (TS26, RNA in situ)
- Gsdmc (gasdermin C): (TS28, RNA in situ)
- Slc14a1 (solute carrier family 14 (urea transporter), member 1): (TS26, RNA in situ); (TS28, RNA in situ)
- Glud1 (glutamate dehydrogenase 1): (TS26, RNA in situ)
- Mfap4 (microfibrillar-associated protein 4): (TS23, RNA in situ)
- Aldh1a3 (aldehyde dehydrogenase family 1, subfamily A3): (TS26, RNA in situ)
- Mycl (Mycl proto-oncogene, bHLH transcription factor): (TS27, RNA in situ)
- Adgrg1 (adhesion G protein-coupled receptor G1): (TS26, RNA in situ)
- Scnn1g (sodium channel, nonvoltage-gated 1 gamma): (TS26, RNA in situ)
- Rpe65 (retinal pigment epithelium 65): (TS26, immunohistochemistry) PMID:29596840
- Gja1 (gap junction protein, alpha 1): (TS23, RNA in situ)
- Gsta4 (glutathione S-transferase, alpha 4): (TS26, RNA in situ); (TS28, RNA in situ)
- Papss2 (3'-phosphoadenosine 5'-phosphosulfate synthase 2): (TS23, RNA in situ)
- Csnk1a1 (casein kinase 1, alpha 1): (TS26, RNA in situ)
- Id1 (inhibitor of DNA binding 1, HLH protein): (TS23, RNA in situ)
- Ano1 (anoctamin 1, calcium activated chloride channel): (TS23, RNA in situ)
- Fgfr2 (fibroblast growth factor receptor 2): (TS26, RNA in situ)
- Pax8 (paired box 8): (TS23, RNA in situ)
- Spp1 (secreted phosphoprotein 1): (TS28, RNA in situ) PMID:18618131; (TS28, RNA in situ); 2 more
- Id2 (inhibitor of DNA binding 2): (TS23, RNA in situ)
- Mt1 (metallothionein 1): (TS26, RNA in situ)
- Lig1 (ligase I, DNA, ATP-dependent): (TS26, RNA in situ)
- Rbm47 (RNA binding motif protein 47): (TS26, RNA in situ)
- Aldoa (aldolase A, fructose-bisphosphate): (TS26, RNA in situ)
- Gss (glutathione synthetase): (TS26, RNA in situ)
- Gsn (gelsolin): (TS26, RNA in situ)
- Upk3b (uroplakin 3B): (TS24, RNA in situ) PMID:25389758; (TS22, RNA in situ) PMID:25389758; 1 more
- Ehf (ets homologous factor): (TS23, RNA in situ)
- Gclc (glutamate-cysteine ligase, catalytic subunit): (TS26, RNA in situ)
- Foxa1 (forkhead box A1): (TS23, RNA in situ)
- Stx3 (syntaxin 3): (TS25, immunohistochemistry) PMID:10469351
- Gsr (glutathione reductase): (TS26, RNA in situ)
- Slc25a3 (solute carrier family 25 (mitochondrial carrier, phosphate carrier), member 3): (TS26, RNA in situ)
- Frk (fyn-related kinase): (TS26, RNA in situ)
- Mal (myelin and lymphocyte protein, T cell differentiation protein): (TS26, RNA in situ); (TS28, RNA in situ)
- Eps8l2 (EPS8-like 2): (TS26, RNA in situ)
- Pde8b (phosphodiesterase 8B): (TS26, RNA in situ)
- Adh1 (alcohol dehydrogenase 1 (class I)): (TS26, RNA in situ)
- Ctnna1 (catenin alpha 1): (TS26, RNA in situ)
- Gart (phosphoribosylglycinamide formyltransferase): (TS26, RNA in situ)
- Slc12a2 (solute carrier family 12, member 2): (TS28, RNA in situ)
- Mif (macrophage migration inhibitory factor (glycosylation-inhibiting factor)): (TS26, RNA in situ)
- Gsdmc4 (gasdermin C4): (TS23, RNA in situ)
- Cdh1 (cadherin 1): (TS26, RNA in situ)
- Ube4b (ubiquitination factor E4B): (TS26, RNA in situ)
- Cd2ap (CD2-associated protein): (TS28, immunohistochemistry) PMID:18177421; (TS26, RNA in situ); 2 more
- Clu (clusterin): (TS28, RNA in situ); (TS26, RNA in situ)

Identifier: EMAPA:28077
Parent terms: part of renal pelvis
